Structure: nerve to soleus
Species: Mus musculus
Database: Alliance of Genome Resources curated wild-type expression
Identifier: EMAPA:36698
Parent terms: part of tibial nerve
Aspect: anatomical structure

Genes expressed here (1):
- Pvalb (parvalbumin): (TS27, immunohistochemistry) PMID:12741988
